Gene set: Left leg fat-free mass 23117 raw
Species: Homo sapiens
Database: Enrichr library UK Biobank GWAS v1
Set type: genes mapped to variants associated with a trait
Resource: https://www.ukbiobank.ac.uk/tag/gwas/

Genes (732):
AACS AADAT ABCB7 ABCC9 ABHD17C ACAN ACOXL ACSL6 ACSS1 ACSS2 ADAM28 ADAMTS10 ADAMTS19 ADCY6 ADCY9 ADGRG6 ADK AFF3 AGAP1 AGBL4 AHCY AK5 AKAP13 AKAP6 AKAP7
AKAP9 AKR1C1 ALKAL2 ALPK1 AMIGO2 ANAPC1 ANAPC10 ANKRD11 ANKRD26 ANKRD6 ANO1 ANTXR1 AOPEP AP3B1 AP3D1 APC ARHGAP15 ARHGAP24 ARHGAP26 ARHGEF12 ARHGEF19 ARHGEF26 ARID4B ARID5B ARL15
ARSJ ASCC3 ASXL3 ATAD2B ATAD5 ATRX AUTS2 AXIN2 BABAM2 BANK1 BBS9 BCKDHB BCL11B BCL2 BCL7A BDNF BHLHE22 BICD2 BLK BMP2 BMP6 BNC2 BOK BPNT2 BPTF
BRAP BRINP3 BRWD3 BSN C12orf42 C14orf39 C2CD4A C2orf69 CABLES1 CACNA1D CADM2 CADPS CADPS2 CALCR CAMK2N2 CAMKMT CARMIL1 CASK CAST CBLN4 CBX1 CBX8 CCDC66 CCDC91 CCN3
CCNB3 CCND1 CCND2 CCND3 CCNE1 CCNH CCS CCSER1 CDH11 CDH20 CDK6 CDK8 CELF4 CENPW CEP120 CFAP299 CGGBP1 CHCHD7 CHFR CHIC1 CHRDL1 CHSY3 CIAO3 CIT CITED2
CLASP2 CMIP CNBD2 CNNM2 COLGALT2 COPG1 COX6A1 COX7A2L COX7C CPEB4 CPNE4 CPS1 CREB5 CRIM1 CRTAC1 CRTC1 CSF2 CSHL1 CTBP2 CTNNAL1 CTPS1 CUL3 CUX2 CWH43 CXCR3
CXorf66 CXXC5 CYBRD1 CYP19A1 CYSLTR1 CYTH1 DACH2 DAGLA DAGLB DAP3 DAXX DCAF8L2 DCST2 DCUN1D4 DDAH1 DDC DDIT4L DEFB136 DELEC1 DGKH DIDO1 DIPK2B DIRC3 DIS3L2 DLC1
DLEU7 DLG5 DLK1 DMD DNA2 DNAH14 DNAJB4 DNM3 DNMT3A DOCK9 DOK7 DOT1L DRAM1 DUSP6 DYM E2F7 EDNRB EFEMP1 EFNA5 EHBP1 ELAVL2 ELAVL4 ELP3 EMC3 ENHO
EP400P1 EPB41L4B ERI1 ESR1 ETS2 EXD3 EXOSC10 EXOSC5 EXOSC9 EZH2 FAF1 FAIM2 FAM110D FAM114A2 FAM220A FANCL FBXO27 FBXO4 FBXW11 FBXW7 FGD5 FGF16 FGF18 FGFR1 FGFRL1
FH FHIP1A FHIT FIP1L1 FLT3 FNDC3B FOXF1 FOXO3 FOXP1 FRS2 FTO FUBP1 GALR1 GAPVD1 GATB GCKR GCNT4 GDF5 GDNF GFRA3 GHR GIGYF2 GINS1 GIPR GMDS
GMIP GNA12 GNAT2 GNGT1 GNPDA2 GOLGA3 GOLM2 GP2 GPR139 GPR19 GPR26 GPR61 GPRC5B GRID1 GRM4 GRP GSDMC GSK3B GTF2I GTF3A GYPA H2BC6 HAGHL HAPSTR1 HDAC9
HECTD4 HEXIM1 HEXIM2 HEY2 HEYL HHIP HINT1 HIVEP3 HLA-C HLA-DQB1 HLA-DRB1 HMGA2 HNF4G HOMEZ HPCAL1 HS6ST3 HSD17B12 HUWE1 IBSP ID4 IER3 IGF1R IGF2 IGF2BP1 IGF2BP2
IGF2BP3 IL13RA1 IL27 ILF3 ILRUN INKA2 INPP4B INS-IGF2 INSR INTS7 IPO9 IQSEC1 IRF2BPL IRS1 IRX1 ISCA1 ISL1 ITCH ITIH3 ITM2A ITPR2 ITSN2 JADE2 JAZF1 KANSL1
KCNB2 KCNE4 KCNH2 KCNJ15 KCNJ16 KCNK17 KCNK3 KCNQ1 KCTD15 KCTD18 KDM2A KIAA0087 KIAA1614 KIF1A KIF1B KIT KLF7 KLHL24 KLHL25 KLHL29 KLRG1 KNTC1 KRTAP4-16 KRTAP4-9 L3MBTL3
LAMA3 LCORL LHX3 LIN28B LINC02875 LINC02912 LINGO2 LMO1 LMO3 LMX1B LOXL2 LRATD2 LRFN2 LRFN5 LRP1B LRRC53 LRRC9 LTBP1 LUZP1 LYPLAL1 LYZL4 MACF1 MAD1L1 MAFB MAGEE1
MAP2K5 MAP2K6 MAP7D1 MARK3 MC4R MCHR2 MCPH1 MED13L MED23 MED9 MEF2C MEIOC METTL15 METTL21A MGA MKX MLIP MLLT10 MLXIP MLXIPL MMP16 MPPED2 MROH8 MRPS31 MSMP
MSRA MST1R MSTO1 MTHFD1 MTMR11 MTMR3 MTOR MUC22 MVK MYO19 MYO1H MYT1L NANP NAV1 NCOR1 NCOR2 NDRG3 NEDD1 NEGR1 NF1 NFATC4 NFIC NFIL3 NFKBIA NIPBL
NOA1 NOC3L NOX4 NPR3 NR2F1 NR4A3 NREP NRXN1 NRXN3 NSUN3 NT5C2 NTAN1 NTNG1 NTRK2 NUCKS1 NUDT6 NUP155 NUPR1 ODF2L OLFM4 OPRM1 OR12D2 OTOL1 OTUD4 P2RY10
PA2G4 PABPC4L PABPN1 PAH PAPPA PAPPA2 PARD3 PARD3B PARP12 PATJ PBDC1 PBX4 PCBP1 PCDH17 PCDH18 PCDH7 PCDH9 PCSK1 PCYT1A PDE1A PDE1C PDE2A PDE3B PDIA3 PDZRN4
PEX2 PFKP PGP PHC2 PHC3 PHF2 PHKA1 PIEZO1 PIK3R1 PINX1 PIP4K2B PIP5K1B PITPNM2 PITX1 PKD1 PKD2L2 PKHD1 PKIA PLAG1 PLCL1 PLEKHA1 PLPP3 PMFBP1 PNPLA1 POC5
POLG POM121C POMC PPA2 PPARD PPIL6 PPL PPP2R3C PPP6R3 PRIM1 PRKCZ PRKD1 PRKG1 PRKG2 PRPH2 PRR13 PRRC2A PRSS16 PRTFDC1 PRUNE1 PSD4 PSMB3 PTBP2 PTCH1 PTGFR
PTOV1 PTP4A2 PTPN13 PTPN14 PTPRJ PXMP4 QKI R3HDM2 RAB27B RAD52 RALGAPA1 RANBP17 RAPGEF6 RAPGEFL1 RARB RASGEF1B RASGRF1 RBM19 RBM26 RBMS3 REEP2 RELN REST RILPL2 RIN3
RIT2 RNF144B RNF166 RNF169 ROBO1 ROBO2 RPS6KA5 RPS6KA6 RPTOR RRAS2 RRH RSU1 RTN4 RTN4RL1 S100PBP SART1 SBF2 SBK2 SCAND1 SCD SCGN SCMH1 SCN4A SCRIB SDIM1
SEC16B SEL1L SELENOP SEMA3F SEMA6D SERPINE2 SETBP1 SETD5 SF3A3 SFMBT1 SGCD SH2B3 SH3BGRL SHTN1 SIX1 SLA2 SLBP SLC12A2 SLC12A4 SLC16A2 SLC22A2 SLC22A3 SLC25A16 SLC25A37 SLC2A2
SLC35D2 SLC35F1 SLC38A2 SLC39A11 SLC39A13 SLC44A4 SLC6A4 SLC7A1 SLCO1A2 SLF2 SLIT3 SMAD3 SMAD7 SMOC1 SNU13 SNX11 SNX19 SOCS2 SORCS3 SOX5 SPAG17 SPAG6 SPATA17 SPATA19 SPC25
SPOCD1 SPRED1 SPRY4 SPTBN2 SRP9 SSBP2 SSBP3 SSC5D STC2 STX1B STXBP6 SUCLA2 SUFU SUPT3H SYTL4 TAB1 TAL1 TANC1 TAOK2 TARS1 TASOR TBX22 TBX3 TCF7L2 TDRD1
TENM2 TENT5A TET2 TEX10 TFAP2B TGFB2 TIAM2 TLCD3B TLK1 TLR4 TMEM160 TMEM161B TMEM18 TMEM219 TMEM263 TNKS TNRC6A TNRC6B TOX4 TP53 TPM2 TRAF3 TRIB1 TRIM13 TRIM26
TRIM27 TRIM39 TRMT61A TRPS1 TSEN15 TSPAN4 TSPAN9 TUBG2 UBE2E3 UBE2V2 UBE2Z UBE3D ULK4 UNC79 UNCX UPK3B USP11 VAMP5 VEGFA VGLL4 VIRMA VRK2 WNK1 WNT4 WNT7A
XRN2 XXYLT1 YTHDF3 YWHAB YWHAQ ZBTB24 ZBTB26 ZBTB38 ZBTB7B ZC3H4 ZCCHC24 ZCCHC4 ZDHHC15 ZEB2 ZFAT ZFHX3 ZFHX4 ZFP64 ZFYVE1 ZIC3 ZNF143 ZNF19 ZNF322 ZNF346 ZNF462
ZNF503 ZNF512 ZNF638 ZNF800 ZRANB1 ZSCAN9 ZSWIM6
